inviable swollen elongated vegetative cell
Schizosaccharomyces pombe, PomBase single-locus phenotype annotations

A cell morphology phenotype in which a vegetative cell is inviable and has a larger volume, and is longer, than normal. In a swollen cell, both length and diameter may be greater than normal, although the cell is only considered elongated if the length:diameter ratio is also greater than normal.

Identifier: FYPO:0002251
Synonyms: inviable elongated cell with increased cell volume; inviable swollen elongated cell during vegetative growth; lethal; swollen elongated vegetative cell
Parent terms: is a swollen vegetative cell; is a elongated vegetative cell; is a swollen elongated cell; is a inviable vegetative cell
Child terms with annotated genes: inviable swollen elongated cell with enlarged nucleus (9); inviable swollen elongated septated vegetative cell (7); inviable after spore germination, without cell division, with swollen elongated germ tube (7); inviable branched, swollen, elongated vegetative cell (6); inviable after spore germination, multiple cell divisions, swollen, elongated cell (1)

Genes whose perturbation gives this phenotype (10):
- cdc5 (splicing factor Cdc5): cdc5-120 (unknown, Not assayed or wild type, microscopy) PMID:8313892
- cwh43 (glycosylceramide biosynthesis protein): cwh43-G753R (amino_acid_mutation, Not assayed or wild type, microscopy) PMID:31201205
- dld1 (dihydrolipoamide dehydrogenase Dld1): dld1-T40C(nt) (nucleotide_mutation, Not assayed or wild type, microscopy) PMID:9366254
- fas2 (fatty acid synthase alpha subunit Fas2): fas2delta (deletion, microscopy) PMID:23697806
- pgk1 (phosphoglycerate kinase Pgk1): pgk1delta (deletion, microscopy) PMID:23697806
- SPOM_SPAPB1E7.01C (uncharacterized protein): SPAPB1E7.01cdelta (deletion, microscopy) PMID:23697806
- SPOM_SPBC887.12 (P-type ATPase): SPBC887.12delta (deletion, microscopy) PMID:23697806
- tif52 (translation initiation factor Tif52): tif52delta (deletion, microscopy) PMID:23697806
- uap2 (U2 snRNP-associated protein Uap2): uap2delta (deletion, microscopy) PMID:23697806
- usp108 (U1 snRNP-associated protein Usp108): usp108delta (deletion, microscopy) PMID:23697806

Further genes annotated to more specific terms (21):
ade10, ade4, ade5, ade6, ade7, ade8, bgs1, byr4, cdc12, cdc13, cdc18, cdc22, myo2, nuc2, pof10, rho1, rum1, sbg1, ssn6, ssr2, tbf1
